Organism: Homo sapiens
Source: Alliance of Genome Resources disease annotations
Evidence codes: IAGP association of genotype and phenotype

Associated genes (1):
- COQ9 (coenzyme Q9): implicated, IAGP

Disease: primary coenzyme Q10 deficiency 5
A primary coenzyme Q10 deficiency that has material basis in an autosomal recessive mutation of the COQ9 gene on chromosome 16q21.
Identifier: DOID:0070242
Synonyms: COQ10D5; COQ9-RELATED CONDITION; COQ9-RELATED DISORDERS; encephalopathy-hypertrophic cardiomyopathy-renal tubular disease syndrome; ORDO:319678
Parent terms: is a coenzyme Q10 deficiency disease
